microRNA set: interleukin-33-mediated signaling pathway (GO:0038172)
Species: Homo sapiens
Database: miEAA, GO Annotations indirect mature

microRNAs (1):
hsa-miR-335-5p
